actomyosin contractile ring assembly
Mus musculus, Gene Ontology annotations

The process of assembly of a ring composed of actin, myosin, and associated proteins that will function in cytokinesis.

Identifier: GO:0000915
Synonyms: contractile ring assembly; cytokinesis, actomyosin contractile ring assembly
Parent terms: is a assembly of actomyosin apparatus involved in cytokinesis; is a actomyosin contractile ring organization
Child terms with annotated genes: mitotic actomyosin contractile ring assembly (3); actomyosin contractile ring assembly actin filament organization (5)
Aspect: biological process
Evidence codes: IBA biological aspect of ancestor; IEA electronic annotation; IMP mutant phenotype; ISO sequence orthology; ISS sequence or structural similarity

Genes annotated directly (4):
- Anln (anillin, actin binding protein): involved in, IBA
- Pdcd6ip (programmed cell death 6 interacting protein): involved in, IMP PMID:27336173
- Racgap1 (Rac GTPase-activating protein 1): involved in, ISS; IEA; ISO
- Rtkn (rhotekin): involved in, IBA

Further genes annotated to more specific terms (5):
Gulp1, Iqgap1, Iqgap2, Iqgap3, Plec
